pancreatic agenesis 1
Homo sapiens, GenCC gene-disease validity submissions

Identifier: MONDO:0024547

Genes (1):
- PDX1 (pancreatic and duodenal homeobox 1): moderate (autosomal recessive, Ambry Genetics); definitive (autosomal recessive, ClinGen) PMID:7935793 PMID:8631275; strong (autosomal recessive, Genomics England PanelApp); strong (autosomal recessive, Labcorp Genetics (formerly Invitae)) PMID:7935793 PMID:12970316; 1 more
